Relations of Homo sapiens TMED7-TICAM2 in curated interaction databases, through Pathway Commons

TMED7-TICAM2 interacts with CD79A (BioGRID) [PMID 33961781]; PDPK1 (BioGRID) [PMID 31980649]; RAB5A (BioGRID) [PMID 31980649]; RPN2 (BioGRID) [PMID 36168628]; TRIM25 (BioGRID) [PMID 29117863]; TRIM67 (BioGRID) [PMID 36215168]; VIRMA (BioGRID) [PMID 29507755]; ZRANB1 (BioGRID) [PMID 35944360].